Organism: Candida albicans SC5314
Source: Gene Ontology annotations
Aspect: molecular function
Evidence codes: IBA biological aspect of ancestor; IDA direct assay; IEA electronic annotation; ISS sequence or structural similarity

Genes annotated directly (6):
- CAALFM_C102100WA (uncharacterized protein): enables, IEA; IBA
- KAR3 (Kar3p): enables, IEA; IBA
- KIP1 (Kip1p): enables, IDA PMID:17573815; ISS PMID:17573815
- KIP2 (Kip2p): enables, IEA; IBA
- KIP3 (tubulin-dependent ATPase): enables, IEA
- KIP4 (Kip4p): enables, IEA

Further genes annotated to more specific terms (1):
- DYN1 (dynein heavy chain)

GO term: microtubule motor activity
A motor activity that generates movement along a microtubule, driven by ATP hydrolysis.
Identifier: GO:0003777
Synonyms: ATP-dependent microtubule motor activity
Parent terms: is a cytoskeletal motor activity; is a polypeptide conformation or assembly isomerase activity; is a ATP-dependent activity
Child terms with annotated genes: minus-end-directed microtubule motor activity (1); plus-end-directed microtubule motor activity (3)
